Organism: Mus musculus
Source: Enrichr library TargetScan microRNA 2017
Set type: predicted targets of a microRNA
Resource: http://www.targetscan.org/

Genes (1086):
Mef2a, Zc2hc1a, Ccdc8, Arid4b, Map1b, Lsm14b, Blcap, Gle1, Ralgds, Gfra1, Gk5, Cul1, Ankrd52, Ap3m1, Cfap97, Atg5, Slc48a1, Nsl1, Celf2, Zfp629, Mtg1, C22ORF24, Iqgap1, Mier1, Erap1,
Lrrc34, Elavl2, Cgrrf1, Mboat1, Cdk2, Tmem33, Eogt, Elovl4, Myocd, Gdap1l1, Slc26a10, Atp7a, Mepce, Epb41l5, Sbno1, Ednrb, Klhl2, Rimkla, Tfap2b, Etv1, Lmbr1, Ccsap, Itgav, Zfp704, Lrrc10,
Rtkn2, Klhl17, Abl2, Arx, Rnf20, Mobp, Hcn1, Taf9b, Slc22a15, Mrpl32, Lcorl, Rab9b, Tapt1, C8ORF34, SCGB1D1, Ptprd, Tppp, Tmem132b, Zfp661, C1ORF27, Cdk19, Ttc3, Nfx1, Grk3, Slc31a1,
Aak1, Pcmtd2, Tenm2, Itgb3bp, Zfp24, Tiparp, Zfp507, Onecut2, Entpd4, Rubcn, Mgat4a, Dbr1, Exoc1, Hcst, Becn1, Ddhd1, Nufip1, Ppp1r1c, Sp8, Atf6b, Sod1, Mrpl30, Mybl1, Cnksr2, Mob3b,
Zfp800, Pml, Gabrr1, Ahnak2, Utp25, Trib2, Palm, Pola1, Slc17a5, Sp3, Osbpl6, Cd81, Lrit1, Casd1, Epg5, Sh3bp4, Lurap1, Unkl, Ssh1, Pdcd5, C17ORF75, Jmy, Mdga2, Plxnc1, Unc13b,
Eif2s2, Ankrd46, Parp8, Arhgef40, Enox2, Lrfn1, Mms22l, Wdr20, Rps6ka3, Gucy2c, Ttc24, Rlim, Brcc3, Dlg2, Dedd, Spice1, Nphs2, Prss23, Lin28b, Il2rb, Snrk, Cntn3, Tnik, Cluh, Thsd7a,
Saa2, Chic1, Pcsk5, Ric8b, Mapkapk3, Btg1, Sorbs2, Pcgf5, Gpr153, Klf13, Kctd15, Gpx8, Iapp, Pdgfb, Osbpl3, Megf11, Mccc2, Rnf180, Dlg5, Atrn, Traf4, Arid4a, Map9, Nub1, Zc3h12b,
Hnrnpul2, Dicer1, Magea5, St8sia4, Qki, Dcaf7, Zfhx4, Stmn2, Hivep2, Dnm1l, Lztfl1, Trappc8, Insc, Txndc17, Pdk1, Lage3, Fmr1, Hs2st1, Cd69, Spop, Asb1, Rfk, Rab11a, Gpr158, Slc1a4,
Cpeb2, B9d2, SLCO1A2, Ehd2, Setbp1, Golga1, Snw1, Rngtt, Dph2, Syde1, Phf14, Mapk10, Erbb4, Uqcc1, Hcfc1, Bcl6, Lnx2, Mafk, Slc9a6, Dennd4c, Cpsf4, Hpca, Eif5, Mgrn1, Sash1,
Gls, Mpc1, E2f7, Eml5, Mcat, Prdx3, Dsc2, Ndel1, Mysm1, Tlx2, Eya3, Mvb12b, Slain2, Cdkn1a, Sf3b3, Stk10, Gsk3b, Snx27, Cux1, Dusp8, Foxi2, Napb, Impg2, Tns1, Cldn19,
Hnrnpul1, Adarb1, Dpp8, Pik3c2b, Nsd3, Rasal2, Gdf11, Hp1bp3, Akap5, Asf1a, Tsn, Tcf24, Gabarap, Zfp46, Tbc1d15, Pkp1, Fam107b, Senp7, Kcnab2, Rad9b, Efemp1, Ube2b, Zfx, Ap3m2, Frs2,
Mkln1, Tfrc, Junb, Shisa2, Tmprss11a, Tmcc1, Mob1b, Cd44, Mocs1, Entpd7, Lrch2, Tatdn2, Mknk1, C5ORF56, Mast4, Rap1gap2, Ntrk2, Bach1, Uhmk1, Sfrp2, Ptchd4, Rnf128, Rasa1, Txnrd3, Tmem164,
Dnajc16, Sdc1, Dnajc5b, C7ORF57, Hic2, Pde4dip, Klhl15, B3galt2, Fbxo10, Bcap29, Adamts8, Zfp367, Mtfr1l, Cadm1, Calm1, Cpeb1, Mettl8, Tmcc3, Fat4, Reck, Rab33b, Met, Ehf, Tnrc6c, KIAA0040,
Irf4, Slc35b4, Cyp20a1, Fxr1, Ptpn9, Man1a, Hpcal4, Alpk3, Kcnd2, Dram1, Ppp4r3b, Nr1d2, Glod4, Prdm4, Cd86, Epha5, Sorcs2, Glce, Nsun4, Leprotl1, Wnk3, Saxo6, Unc5a, Zfp148, Sfxn5,
Hipk3, Zfp647, Ube2g2, Ncoa7, Ptchd1, Hbp1, Mier2, Neto1, Kcnv2, Tmed2, Os9, Nrarp, C2ORF73, Aadacl4, Slc35a4, Kif1a, Spdl1, Serp1, Rbbp6, Pou4f1, Fam169a, Nedd4l, Asap1, Prkaa1, Rab5c,
Vim, Crls1, Haus6, Stk38l, Phc3, C1ORF131, Lysmd3, St8sia2, Dele1, Tafa1, Cds2, Myrf, Slc30a10, Kng1, Rap2a, Crebl2, Prss33, Sacs, Plekhb2, Nfib, Camk2g, Vps36, Fam168b, Mark2, Popdc1,
Tspan33, Bin3, Lrch4, Cep104, Aqp7, Cd109, Crim1, Ptp4a1, Dsg1a, Sec63, Ubn2, Syne1, ZNF25, Slc4a8, ZNF184, Psd3, Atp2b4, Elf4, Aldh3a2, HHLA2, Kat6a, C11ORF95, Rbl2, TTC31, Specc1l,
Entrep1, Slc17a6, Rab21, Rorb, Kcnh4, Magea4, Cst9, Scfd2, Scai, Ermn, Csnk1g1, Tpmt, Htr3a, Fzd6, Ccdc152, Atxn1, Rnf216, Zfp341, ZNF286B, Rsu1, Galnt17, Hmgb3, Rad51b, Cyld, Grsf1,
Bloc1s5, Cdc40, Btn1a1, Syncrip, Tm9sf4, Atpsckmt, Ipcef1, Phf20l1, Sparcl1, Slc17a9, Stx6, KRTAP4-12, SCGB1D4, Rufy2, Lamp2, Nufip2, Gtpbp10, Mbnl3, Prr29, Atxn7l1, Tubal3, Eml6, Pmvk, Srsf1, Cenpf,
Slc26a7, Aff2, Larp4, Bcl11a, Dkk1, Aldh1l2, Ino80d, Col4a1, Cnot6l, Vma22, Tiprl, Fam13b, Napepld, Adam17, Dock2, Yaf2, Ggact, Cnot6, C1galt1, Smndc1, Slain1, Rfxap, Lhx6, Klhl28, Lmx1a,
Asxl2, Grm6, Ap1g1, Plin2, Tmem245, Lpo, Hlx, Mbd2, Acvr1, Nhsl1, C9ORF40, Taok3, Sptlc2, Myoz2, Nr2f2, Spart, Kif1b, Sftpb, Nr2e3, Vwa1, Tfdp2, Fan1, Sdhaf1, Lefty2, Kpna6,
Casp2, Hs6st1, Cacna1d, Dnajb3, Fam167a, Ankrd13a, Pecam1, Il7, Irf2bp2, Aldh1b1, Ksr2, Krt74, Fosb, Pcmt1, Zeb1, Mipol1, Ryr2, Prdm8, Mier3, Tesmin, Gnrhr, Zfp697, Arhgef7, Sfmbt1, Mapk1,
Tmem236, Slitrk6, Ttc9, Pde12, Epha2, Sdr9c7, Macc1, Ube2g1, Rbfox1, Tmem170b, Cipc, Spns2, Gja3, Cadps, Tnrc18, Myo5a, Ak2, Gabrb3, Dnajb9, Luzp1, Sass6, Cyb561, Ash1l, Dlgap2, Orc4,
Zfp618, Thrb, Mga, Eif4b, Reep3, Adcy2, Lgr4, Rab14, Edem1, Gpr34, Slc13a3, Pex11b, Hdac4, Ttc19, Prickle2, Rspo4, Srsf10, Septin8, Gigyf1, Atoh8, Tars3, Myl6b, Fam3c, Ogt, Wdr1,
Arhgap29, Cped1, Abhd16a, Rft1, MCCD1, Cdh6, Arnt, DDTL, Kbtbd2, Suv39h1, Pheta1, Dnaaf5, Tbcel, Ssr1, Cdkn2b, Tsc1, Cux2, Fkbp1b, Grm1, Cacng2, Mpeg1, Rtn1, Ikzf2, Per1, Chrna4,
Pkhd1, Mki67, Cs, Ncam1, C19ORF48, Cd200, Unc5d, Pbxip1, Irak3, Arid2, Ankib1, Ccdc102a, Nhlrc3, Plpp6, Tmem64, Set, Cadps2, Fgf9, Slc41a1, Dazap2, Synpo2, Pex19, Cep83, Nsd2, Sh3rf3,
Traf1, Zbtb7a, Fam117b, Atp2c1, Lpin1, Hspb6, Ythdc2, Eloc, Dpysl2, Dgkb, Tlcd5, Gpr82, Bhlhe41, Sync, Kras, Dok6, CAPN14, Emc3, Tmx1, Apbb2, Sh3kbp1, Rps6ka6, Scml2, Camkk2, Prr11,
Uchl5, Szt2, Zfp280d, Kcna1, Rbms3, Skida1, Arhgap26, Mbnl1, Sdhaf3, Fech, Snrnp48, Slc6a15, Nudt7, Arhgef17, Fam120a, Ccar2, Ube2j2, Tgfbr2, Znrf3, Ifnlr1, Xkr4, Pmepa1, Zxdc, Hspa13, Adam22,
Zmym3, Nrg1, Clmn, Slc5a3, Clptm1l, Fam174b, Galc, Ints14, Aco1, Fzd3, Rb1cc1, Ldoc1, Dcun1d4, Ago1, Ypel1, Lpgat1, Cnga2, Cd47, Lats2, Sike1, Lifr, Foxj3, Rnf26, Itga6, Dynlt5,
Slc6a6, Cdc42bpa, Phip, Tmod1, Oxct1, Tox3, Lgi2, Exoc5, Tmx4, C8ORF46, Rnf146, TP63, Olig2, Fbxl3, Prkca, Pikfyve, Gria4, Sufu, Synj2bp, Usp31, Mettl21c, Kdm1b, E2f2, Agl, Ccdc3,
Celf1, Tfap4, Iffo2, Ppp1r1b, Fzd8, Bcl11b, Styx, Mmp11, Bcat1, Neurod4, Vps13a, Gcc2, Rbm33, Arhgap24, Dcun1d5, Zim3, Ptpn14, Kif5b, Rab12, Mmab, Dalrd3, Slc2a12, Insm2, Yipf6, Dok3,
Foxf2, Tnf, Trp73, Trps1, Ube3a, Mettl3, Lcor, Rgs7bp, Ca5b, Hhip, Rpia, Epn2, Acsl4, Maf, Slc39a6, Ndst3, Otub1, Hif1an, Arnt2, Mdh1b, Lima1, Crppa, Ubash3a, Angel1, Dhx8,
Fgf15, Btaf1, Diaph2, Il1r1, Tspan1, Nipa1, Cstf2t, Nfia, Ddx52, Irf2, Mdfic, Rhoq, Synj1, Btbd7, Nucks1, Trim36, Gatad2b, Syn2, Dph3, Tesk2, Lclat1, Cd84, Foxi1, Zbtb41, Adgrg5,
Ppp1r10, Gns, Nin, Lep, Septin6, C2ORF42, Hdx, Ccdc88a, Prdm16, Rarres1, Lox, Upb1, Adamts5, Dixdc1, PRR23C, Rnf144b, Begain, Klhl14, Jakmip1, Tagap, Caprin2, Stk3, Pax5, Amotl1, Crebzf,
Rgma, Fbxo45, Fbxo28, C5ORF51, Nrip1, Glra3, Ndufs2, Adcy1, Tmpo, Atp2b3, Psme3, Farp2, Gjd3, Zranb1, Tshz2, Ndn, Fbxo33, Tollip, Myo1d, Rictor, Sepsecs, Svep1, Sir2l1, Zswim5, Efcab3,
Commd9, Dcaf6, Dctn5, Hook3, Sobp, Tmem52, Otp, Acad9, Tpcn2, Tent4a, Polk, Slitrk2, Syt6, Grb10, Ahcyl1, Cenpo, Ppp1r9a, Mrpl41, Crebrf, Lcp2, Usp49, Pdik1l, Tbl1xr1, Ambn, Pou2af1, Homer2,
Mtmr4, Dab2ip, Mtus1, Cers3, Samd14, Casz1, Elk4, Socs6, Cacnb3, Morf4l1, Dsg4, Spryd7, Cdk2ap2, Acsl6, N4bp1, Mid2, Usf3, Spast, Il6st, Tada2b, Mtbp, Zbtb5, Rnf41, Itgb3, Stxbp4,
Col17a1, Phldb3, Sp4, Cdk17, Nrg3, Pcdh15, Mtf1, Nfya, Arhgap6, Igf1, Mapk9, Rrm2b, Tfcp2, Cxcr4, Lrp2, Snx5, Znfx1, Faxc, Kremen1, Parva, Egln3, Ola1, Zmym5, Slc16a7, Hoxb13,
Csrnp3, Oxsr1, Rbsn, Opa1, Zcchc24, Trim33, Sec16a, Lrat, Padi2, Ank, Smarcc2, Caskin1, Cybrd1, Septin1, Pak2, Stk11ip, Necap1, Trim23, Lonrf2, Siah3, Gda, Pla2g10, Gpr179, Smim5, Ppp2r2d,
Tmem37, Yod1, Prkd3, Helz, Hddc3, Nhlrc4, Cdk6, Sox21, Klhl42, Eif4e3, Nt5c2, Lefty1, ZNF286A, Adat2, Prpf40a, Kif21a, Vat1l, Nanp, Rsbn1l, Map2k3, Otud3, Kdm2a, Cavin3, Ankrd13b, Tomm20,
Tmem186, Sema5a, Dgke, Snx11, Itgb4, Shc3, Trdn, Tmem129, Txndc9, Pkd1l2, Wnt16, Eef1b2, Edar, Ube2a, Zbtb18, Tox, Spin4, Ldlr, Rgs6, Rad18, Lrig1, Hcfc2, Enpp4, Brap, Cdt1,
Smad6, Agps, Zfp422, Med23, Kpna1, Lpin2, Tmem222, Mylk, Trpm7, Ssr2, E4f1, Map6, Bbs1, Ncoa3, Ppp2r3a, Stil, Men1, Arfgap3, Pigs, Ssh2, Cyp4v3, Acer3, Scnn1g, Socs5, D630045J12Rik,
Ano1, Efnb3, Filip1l, Abhd3, Pja2, R3hdm1, ZNF862, Dnajc5g, Actl6a, Slc4a4, Tmem106b, Setd5, Gpr55, Uchl1, Btbd3, Tanc2, Serinc1, Stxbp5, Wnt7b, Il20rb, Mrps10, Zfp580, Kazn, Stxbp5l, Sdcbp2,
Fezf1, Scpep1, Kmt2a, Slc10a7, Fam98a, Pphln1, Fam78a, Itga4, Pglyrp4, Ccser2

Gene set: mmu-miR-467c
